Organism: Rattus norvegicus
Source: Gene Ontology annotations
Aspect: cellular component
Further genes annotated only to more specific terms: 539
Evidence codes: IBA biological aspect of ancestor; IDA direct assay; IEA electronic annotation; IEP expression pattern; IMP mutant phenotype; ISO sequence orthology

Genes annotated directly (16):
- Gphn (gephyrin): is active in, IBA
- Pick1 (protein interacting with PRKCA 1): is active in, IDA (part of glutamatergic synapse; part of hippocampal formation) PMID:19071197
- Ppfia2 (PPFI scaffold protein A2): is active in, IDA PMID:11931740
- Lhfpl4 (LHFPL tetraspan subfamily member 4): is active in, IEA; ISO
- Glrb (glycine receptor, beta): is active in, IDA (part of glycinergic synapse; part of spinal cord) PMID:22592841
- Dlgap2 (DLG associated protein 2): is active in, IBA
- Rnf34 (ring finger protein 34): is active in, IDA (part of GABA-ergic synapse; part of cerebellum) PMID:25193658; IDA (part of GABA-ergic synapse; part of hippocampal formation) PMID:25193658
- Dlgap3 (DLG associated protein 3): is active in, IBA; ISO
- Dlgap1 (DLG associated protein 1): is active in, IBA
- Insyn1 (inhibitory synaptic factor 1): is active in, IEA; ISO
- Insyn2a (inhibitory synaptic factor 2A): is active in, ISO
- Erbin (erbb2 interacting protein): is active in, IDA (part of neuromuscular junction) PMID:11279080; IDA (part of glutamatergic synapse; part of brain) PMID:11279080; IEP (part of neuromuscular junction) PMID:11279080; IEP (part of glutamatergic synapse; part of brain) PMID:11279080; 2 more
- Dmd (dystrophin): is active in, IEA; ISO | located in, IEA
- Dlgap4 (DLG associated protein 4): is active in, IBA; ISO
- Arhgef9 (Cdc42 guanine nucleotide exchange factor 9): is active in, IDA (part of glycinergic synapse; part of brain) PMID:21681748; IDA (part of GABA-ergic synapse; part of brain) PMID:21681748; IBA
- Ywhaz (tyrosine 3-monooxygenase/tryptophan 5-monooxygenase activation protein, zeta): is active in, IDA PMID:11178869; IEP PMID:11178869; IMP PMID:11178869

GO term: postsynaptic specialization
A network of proteins within and adjacent to the postsynaptic membrane. Its major components include neurotransmitter receptors and the proteins that spatially and functionally organize them such as anchoring and scaffolding molecules, signaling enzymes and cytoskeletal components.
Identifier: GO:0099572
Parent terms: is a organelle; part of postsynapse
Child terms with annotated genes: postsynaptic density (498); postsynaptic specialization, intracellular component (66); postsynaptic specialization of symmetric synapse (4); postsynaptic specialization membrane (211)
